GO term: negative regulation of glomerulus development
Species: Mus musculus
Database: Gene Ontology annotations
Description: Any process that decreases the rate, frequency or extent of glomerulus development, the progression of the glomerulus over time from its initial formation until its mature state. The glomerulus is a capillary tuft surrounded by Bowman's capsule in nephrons of the vertebrate kidney.
Identifier: GO:0090194
Parent terms: is a negative regulation of kidney development; is a regulation of glomerulus development
Regulates: negatively regulates glomerulus development
Aspect: biological process
Evidence codes: IEA electronic annotation; ISO sequence orthology; ISS sequence or structural similarity

Genes annotated directly (1):
- Bmp4 (bone morphogenetic protein 4): involved in, ISS; IEA; ISO
